# uroepithelium

Organism: Homo sapiens
Source: Harmonizome dataset TISSUES Text-mining Tissue Protein Expression Evidence Scores
Set type: tissue
Association: protein-tissue associations from automated text-mining of biomedical literature
Measurement: association by text-mining

The epithelium of the urinary tract. The lining of the ureters, bladder, and urethra. (BRENDA Tissue and Enzyme Source Ontology, BTO_0003906)

Genes (775):
UPK2 UPK3A KRT20 UPK1A ZNF135 UPK1B TP53 FGFR3 KRT7 ELAVL3 CDH1 CDKN2A SLC16A11 UCA1 PIGU HMBS TRPV1 GATA3 AMACR EGFR BIRC5 ERBB2 UPK3B MSH2 P2RX3
HRAS PAX8 KRT5 TRPV4 MLH1 CCND1 GSTM1 KLK3 RB1 PAX2 KRT8 GSTT4 GSTT1 DAPK1 SERPINB3 AS3MT CD44 THBD MSH6 SYP PTGS2 CRYZ NAT2 PCDHB2 PCNA
TERT TRPM8 KRT13 RASSF1 SYNPO2 S100P PPIG GSTP1 PIK3CA PTEN CLVS2 AR MTOR CDX2 SULT1A1 KRT14 MDM2 SEC61G TRPV2 CYP1A1 FOXA1 MIR145 MUC1 GNB4 FN1
MIB1 AKT1 IFNA2 CASP3 TJP1 NGF MCM5 UMOD MCRIP2 FGF7 GSTO1 MKI67 PSCA POLR2K ZNF77 CCNE1 NAT1 STRADB FOLH1 MMP9 SPACA9 GSTO2 CDKN1A CAVIN4 IFNA17
CNN1 MIR100 SPRR2G ENO2 MIF LACC1 HBA2 HBEGF PCYT1A FGD1 ZNF132 HBA1 IFNA21 VEGFA CXCL8 KRT18 DCAF11 PRRC2C HEMK2 MMP2 GRHL3 ACP3 PPARG BAX TRPA1
SNX31 SMPDL3A ERBB4 ACTL6B HPD CALCA FXYD3 EZH2 EDIL3 SMTN ABCA3 TKTL1 CLDN4 MUC7 TAC1 CD34 CDH16 P2RX1 SHH ESR1 OCLN GSTA1 IGF2 KDM6A AQP3
RNF112 MSH3 PLPBP AKR1C3 NKX2-1 ALKBH8 ZC2HC1A CHGA BSG CDKN1B GSTA3 HYAL1 GSTA4 GSTA2 KCNK17 STAG2 CASK KRT17 FGFR2 CCND3 NCAM1 FGF10 ERCC2 SLC18A3 THBS1
SOX4 NOS3 E2F3 DNMT1 TRIM29 ANXA10 SPINK1 EIF5A2 EIF4EBP1 CYP1A2 CYP1B1 HS3ST3A1 ALPG KRT19 ALPP ALPL MIR10A MUC2 CLDN8 DAP LRRN4 TFE3 PPARA FAM8A1 RAB27B
FBXO39 FGF1 ADIRF RPS26P6 ALB MMD GLB1 CA9 CHRM3 IL6 ERBB3 ALK FHIT PODN PLK1 MIR96 PFDN2 MIR31 TGFB1 CDK4 CD82 FUBP3 S100A1 HIF1A NQO1
P2RX2 FSCN1 ATG4C RPL3 CA6 PMS2 TNFSF10 SYMPK HPGD ANKRD28 CDKN2B PDPN ARHGAP12 XPO5 PLCL1 CTAG2 CCND2 LRP1B OGG1 CD9 CTNNB1 HLA-DQB2 PRCC GJA1 TGFA
SFN CSF3 TNF MAPK8IP1 PTER SMARCB1 SMC1A RPP40 PPARD CNTN2 KRAS DAXX MIR21 MAP1LC3B ARID2 ASXL1 FGFR1 STAT3 MUC6 MYH11 CDH2 MCM7 CGNL1 P2RY6 CLDN7
AREG WIF1 SPAM1 MET SYTL1 TNC RNASE7 S100A9 NRAS TWIST1 ALKBH2 TLR4 MAGEA10 FAR1 ADCYAP1 MAGEA8 AKAP13 TSPO PMS1 PTCH1 TUG1 NID2 TRPM7 LCN2 ZEB1
DECR1 BMI1 CHML TAGLN FGF3 SYN3 MICAL2 MUC5B TACR1 CSE1L ODC1 CAV1 ABO PRSS8 CRAT SOCS4 ERCC1 TKFC CES1P1 H3-7 WT1 DNMT3B TFCP2L1 SOCS7 TSPYL5
DPYD H3-3B H3-3A COX6B1 PAX5 RUNX3 CD68 CRP FGF2 TYMS TICAM2 LUC7L3 NME1-NME2 KNG1 BECN1 PDS5B CSH1 XPC UBE2C MMP14 KLK9 CYP2E1 IGBP1 ESR2 MRI1
TIMP3 CD226 MAP2K6 GGCT MUC4 AGGF1 KITLG ELF3 LAMC3 CCNB1 FSCN3 ANXA5 ANXA1 CSH2 TACR2 GBP5 MIR222 TKTL2 ANP32B VPS33A C1QTNF6 ARPP21 RECK TGFBR2 NMU
TIMP1 FSCN2 AQP1 KISS1 TSPYL4 MFAP2 XRCC3 ARHGEF10 B2M BMP4 SLC29A1 TACC3 EIF2AK3 PTPRC CD24 S100A4 JUN MIR183 DROSHA RAB20 CASP8 LGALS7 TSHZ3 BAIAP2L1 NKX2-8
GPR87 IFNA1 TGFBR3 CD37 IGHG2 S100A8 MIRLET7A3 APP APAF1 FABP4 GLI1 AQP7 H2AX CXADR CLDN3 MIR133B NME5 TUBB1 CD1C NME2 FLT1 PLAU PERP GCDH PRIMA1
BLCAP PIK3R1 CTSE TF SMUG1 CNR2 RNASEH2A CALR ITIH5 RAB11FIP1 POU5F1 RPS26 ADGRA2 TEP1 EPCAM CGN SFRP1 HDAC8 PIP F8 CXCR1 CYP4B1 LGALS7B ZWINT TBP
GUCY2C ALKBH3 SYTL2 NPR1 KRT16 MCM2 NNMT ASXL2 UBE2D3 CDAN1 LUZP4 PRAMEF20 NOCT ASIC1 TBX18 CNR1 AURKA VIM KDM1B CASD1 OIT3 MECOM NAPSA CDKN1C FNDC3B
CXCR4 DEFA5 KRT15 DNTT CXCL12 SELENOT ANXA2 S100A2 BPTF REEP5 EIF3A TPBG KLF10 ALDH1A1 SRC DEK RAB12 ERLIN2 PGR MMP1 CD4 LGALS1 FAAH VEGFC XRCC6
IL1A GJB2 TIMP2 PANX1 LGALS3 CENPV NOS2 RASAL1 ADGRL2 DSP ADRA1D MSI2 DES PARVB XIAP SNAP25 BIRC7 HOXC5 FUT4 PDE5A FASLG ICAM1 PDCD6IP LIN7C HIC1
CD79A CHRNA4 HDAC9 PAAF1 ARID1A ATG16L1 RING1 MED19 SMC1B ONECUT2 XRCC4 S100A14 SLC5A7 TRPV3 MAGEA9 MAGEA9B CDH3 HEPACAM MT3 KAT8 MYEOV DUSP1 ART1 TIPARP MZF1
RSF1 HMGB1 KCNK10 NF2 IFNA6 ABCB6 CD74 KRT6A HGS CNOT1 F7 PLEKHB1 MT1X SLC39A8 HAT1 FNBP1 POU6F1 MT1E RNGTT PRAMEF12 TK1 GPR55 STAM CTSB IDO1
LOX IFNB1 CRBN NR1I2 EFNA1 SKP2 ATG12 ODF1 RARB ROCK1P1 EREG HIPK2 RPE CCL22 COX5A F3 HSP90AA1 ROCK1 POU3F3 SERPINB2 NRG2 LZTS1 CDK2 TFPI MAP2K3
TNFRSF10B TRIP10 SH3GL2 SAA4 FAXDC2 WNT5A MT2A TPX2 ENO1 ERV3-1 MYCN HSPA4 FOXO3 PPM1D SOCS3 UNC5B POU3F2 UBE2M CDK1 EPHA2 S100A11 NBPF8 NR2C2 DHCR24 PARP1
ATG7 ID1 PODXL OR2AG1 CDC25C EPAS1 TFRC IL21 CPM CLINT1 MAP1S TNFRSF10A ALKBH1 MSN ENTPD5 PTPRN2 FGF9 ARHGAP35 PLG GPI CLEC3A CPEB1 DAG1 TYMP CXCR2
LTA CLEC2B CLEC10A PTPN13 AK3 BCL2 ZYX PLA2G6 AMFR ACSL5 ALDH1A2 FLT4 DKK3 CASP10 LPO REST LEMD3 LALBA DACH1 BTG2 FZD8 NUMA1 CYBB B4GALT5 HLA-A
AKT3 CFLAR RPS6KB1 PTGER4 EDNRB SIRT1 PRKDC GCAT NCOR1 C4A CXCL10 HAS2 LGALS13 HAS1 SRPRA BAIAP2 SCGB1D1 PINX1 SFRP5 IGHV3-30 KCNK9 PIGF OSGEP IL1R2 CXCL3
ATG5 FOSL1 PPP1R12A SERPINC1 POR PPP1R15A MTSS1 MTA1 JUND PLA2G4A FRS2 EDNRA CCL20 KAT5 PTK2B TNFRSF12A SRSF1 H2AC14 H2AC7 H2AC12 H2AJ ACOX1 MACROH2A2 H2AC17 H2AB1
H2AB2 H2AZ2 H2AC11 H2AC8 H2AC4 MARK3 GREM2 CASP9 ACSL1 MACROH2A1 TNFRSF1A FOSB GSR PPP3CA TLR6 CAT HSPA8 CXCL1 RPTOR NFE2L2 SOD2 MAP4 PHB1 F2 PROS1
SERPINA2 CD40LG CEBPD FECH IL4 EDN1 ZEB2 ZHX2 TYR MRE11 CKB WEE1 RFXANK ELAVL1 SELE NOX1 LAMP2 RNASEL ATF6 DNM2 MPZ IL1B SIRT2 FOXP3 HDAC4
